Organism: Xenopus tropicalis
Source: Gene Ontology annotations
Aspect: molecular function
Evidence codes: IBA biological aspect of ancestor

Genes annotated directly (2):
- atg14 (autophagy related 14): enables, IBA
- wdr91 (WD repeat domain 91): enables, IBA

GO term: phosphatidylinositol 3-kinase regulator activity
Modulates the activity of a phosphatidylinositol 3-kinase (PI3K). Regulatory subunits can link a PI3K catalytic subunit to upstream signaling events and help position the catalytic subunits close to their lipid substrates.
Identifier: GO:0035014
Synonyms: phosphoinositide 3-kinase regulator activity; PI3K regulator activity
Parent terms: is a kinase regulator activity
Child terms with annotated genes: phosphatidylinositol 3-kinase inhibitor activity (1)
